Organism: Xenopus tropicalis
Source: Gene Ontology annotations
Aspect: molecular function
Evidence codes: IBA biological aspect of ancestor; IEA electronic annotation

Genes annotated directly: enables, IEA (12):
- ghrh
- LOC116406645 (cocaine- and amphetamine-regulated transcript protein-like)
- cartptl (CART prepropeptide like)
- cartpt (CART prepropeptide)
- nts (neurotensin)
- LOC100492550 (cocaine- and amphetamine-regulated transcript protein)
- vgf (VGF nerve growth factor inducible)
- LOC116406646 (cocaine- and amphetamine-regulated transcript protein-like)
- gast (gastrin)
- LOC116411701 (preprocaerulein type-4-like)
- MGC145330 (uncharacterized protein MGC145330)
- xt6l (XT-6 like precursor)

Genes annotated directly: enables, IEA; IBA (4):
adcyap1, cck, npff, vip

Genes annotated directly: enables, IBA (7):
- agrp
- avp (arginine vasopressin)
- gal (galanin/GMAP prepropeptide)
- hcrt
- npy
- oxt (oxytocin/neurophysin I prepropeptide)
- qrfp (pyroglutamylated RFamide peptide)

GO term: neuropeptide hormone activity
The action characteristic of a neuropeptide hormone, any peptide hormone that acts in the central nervous system. A neuropeptide is any of several types of molecules found in brain tissue, composed of short chains of amino acids; they include endorphins, enkephalins, vasopressin, and others. They are often localized in axon terminals at synapses and are classified as putative neurotransmitters, although some are also hormones.
Identifier: GO:0005184
Synonyms: neurohormone
Parent terms: is a hormone activity; is a neuropeptide activity
Child terms with annotated genes: neurohypophyseal hormone activity (2)
